# growth factor receptor binding

Organism: Canis lupus familiaris
Source: Gene Ontology annotations
Aspect: molecular function
Evidence codes: IEA electronic annotation

Binding to a growth factor receptor.

Genes annotated directly: enables, IEA (7):
PDGFA PDGFD NHERF1 PDGFC NCSTN PSEN1 PDGFB

Further genes annotated to more specific terms (98):
- A0A8I3NHF3
- A0A8I3RUT4
- AGR2 (anterior gradient 2, protein disulphide isomerase family member)
- AREG (amphiregulin)
- BTC (betacellulin)
- CADM4 (cell adhesion molecule 4)
- CBLC (Cbl proto-oncogene C)
- CCDC88A (coiled-coil domain containing 88A)
- CDH5 (cadherin 5)
- CNOT9 (CCR4-NOT transcription complex subunit 9)
- CSF2 (colony stimulating factor 2)
- CSF3 (colony stimulating factor 3)
- ECM1 (extracellular matrix protein 1)
- EGF (epidermal growth factor)
- EPGN (epithelial mitogen)
- ERAP1 (endoplasmic reticulum aminopeptidase 1)
- ERBB4 (erb-b2 receptor tyrosine kinase 4)
- EREG (epiregulin)
- ERN1 (endoplasmic reticulum to nucleus signaling 1)
- ESM1 (endothelial cell specific molecule 1)
- FER (FER tyrosine kinase)
- FGF1 (fibroblast growth factor 1)
- FGF10 (fibroblast growth factor 10)
- FGF16 (fibroblast growth factor 16)
- FGF17 (fibroblast growth factor 17)
- FGF19 (fibroblast growth factor 19)
- FGF20 (fibroblast growth factor 20)
- FGF21 (fibroblast growth factor 21)
- FGF22 (fibroblast growth factor 22)
- FGF23 (fibroblast growth factor 23)
- FGF3 (fibroblast growth factor 3)
- FGF4 (fibroblast growth factor 4)
- FGF5 (fibroblast growth factor 5)
- FGF6 (fibroblast growth factor 6)
- FGF8 (fibroblast growth factor 8)
- FGF9 (fibroblast growth factor 9)
- FLRT1 (fibronectin leucine rich transmembrane protein 1)
- FLRT2 (fibronectin leucine rich transmembrane protein 2)
- FLRT3 (fibronectin leucine rich transmembrane protein 3)
- FRS2 (fibroblast growth factor receptor substrate 2)
- FRS3 (fibroblast growth factor receptor substrate 3)
- GATA3 (GATA binding protein 3)
- GDNF (glial cell derived neurotrophic factor)
- GLMN (glomulin, FKBP associated protein)
- GRAP (GRB2 related adaptor protein)
- GREM1 (gremlin 1, DAN family BMP antagonist)
- HBEGF (heparin binding EGF like growth factor)
- IL10 (interleukin 10)
- IL12A (interleukin 12A)
- IL12B (interleukin 12B)
- IL12RB1 (interleukin 12 receptor subunit beta 1)
- IL1A (interleukin 1 alpha)
- IL1B (interleukin 1 beta)
- IL1RN (interleukin 1 receptor antagonist)
- IL2 (interleukin 2)
- IL21 (interleukin 21)
- IL23R (interleukin 23 receptor)
- IL3 (interleukin 3)
- IL36B (interleukin 36 beta)
- IL36G (interleukin 36 gamma)
- IL36RN (interleukin 36 receptor antagonist)
- IL38 (interleukin 38)
- IL4 (interleukin 4)
- IL5 (interleukin 5)
- IL6 (interleukin 6)
- IL6R (interleukin 6 receptor)
- IL7 (interleukin 7)
- IL9 (interleukin 9)
- JAK2 (Janus kinase 2)
- KL (klotho)
- KLB (klotho beta)
- LOC119864770 (neurturin)
- MYD88 (MYD88 innate immune signal transduction adaptor)
- NRTN (neurturin)
- PDCL3 (phosducin like 3)
- PDGFRA (platelet derived growth factor receptor alpha)
- PDGFRB (platelet derived growth factor receptor beta)
- PGF (placental growth factor)
- PIBF1 (progesterone immunomodulatory binding factor 1)
- PLSCR1 (phospholipid scramblase 1)
- PSPN (persephin)
- PTPRJ (protein tyrosine phosphatase receptor type J)
- PYCARD (PYD and CARD domain containing)
- RNF41 (ring finger protein 41)
- SACK1B (scaffolding CK1 anchoring protein B)
- SNX4 (sorting nexin 4)
- SOCS5 (suppressor of cytokine signaling 5)
- TGFA (transforming growth factor alpha)
- TIMM50 (translocase of inner mitochondrial membrane 50)
- TLR5 (toll like receptor 5)
- TLR9 (toll like receptor 9)
- TRIP6 (thyroid hormone receptor interactor 6)
- TSLP (thymic stromal lymphopoietin)
- VAV2 (vav guanine nucleotide exchange factor 2)
- VEGFA (vascular endothelial growth factor A)
- VEGFB (vascular endothelial growth factor B)
- VEGFC (vascular endothelial growth factor C)
- VEGFD (vascular endothelial growth factor D)

Identifier: GO:0070851
Parent terms: is a signaling receptor binding
Child terms with annotated genes: fibroblast growth factor receptor binding (23); granulocyte macrophage colony-stimulating factor receptor binding (1); granulocyte colony-stimulating factor receptor binding (1); interleukin-2 receptor binding (5); interleukin-3 receptor binding (2); interleukin-4 receptor binding (2); interleukin-5 receptor binding (1); interleukin-6 receptor binding (4); interleukin-7 receptor binding (2); interleukin-9 receptor binding (1); interleukin-10 receptor binding (1); interleukin-12 receptor binding (5); interleukin-1 receptor binding (11); epidermal growth factor receptor binding (19); platelet-derived growth factor receptor binding (9); hepatocyte growth factor receptor binding (2); vascular endothelial growth factor receptor binding (11); glial cell-derived neurotrophic factor receptor binding (4)
